# aorta development

Organism: Bos taurus
Source: Gene Ontology annotations
Aspect: biological process
Evidence codes: IEA electronic annotation

The progression of the aorta over time, from its initial formation to the mature structure. An aorta is an artery that carries blood from the heart to other parts of the body.

Genes annotated directly: involved in, IEA (4):
- EDNRA (endothelin receptor type A)
- EFEMP2 (EGF containing fibulin extracellular matrix protein 2)
- EGR2 (early growth response 2)
- ROBO2 (roundabout guidance receptor 2)

Further genes annotated to more specific terms (12):
- CHRD (chordin)
- JAG1 (jagged canonical Notch ligand 1)
- FOXH1 (forkhead box H1)
- PROX1 (prospero homeobox 1)
- HES1 (hes family bHLH transcription factor 1)
- PDGFRB (platelet derived growth factor receptor beta)
- NKX3-1 (NK3 homeobox 1)
- ACVRL1 (activin A receptor like type 1)
- TBX2 (T-box transcription factor 2)
- ENG (endoglin)
- NGFR (nerve growth factor receptor)
- MYLK (myosin light chain kinase)

Identifier: GO:0035904
Parent terms: is a artery development
Child terms with annotated genes: ascending aorta development (1); descending aorta development (1); dorsal aorta development (4); aorta morphogenesis (10)
